PQR620
Homo sapiens, Probes & Drugs

Targets (11):
- MAPKAP1 (MAPK associated protein 1): cellular pActivity 6.72
- MLST8 (MTOR associated protein MLST8): cellular pActivity 6.72
- MTOR (mechanistic target of rapamycin kinase): inhibitor; biochemical pActivity 8.77
- PIK3C3 (phosphatidylinositol 3-kinase catalytic subunit type 3): inhibitor; biochemical pActivity 5.56
- PIK3CA (phosphatidylinositol-4,5-bisphosphate 3-kinase catalytic subunit alpha): inhibitor; biochemical pActivity 5.69
- PIK3CB (phosphatidylinositol-4,5-bisphosphate 3-kinase catalytic subunit beta): biochemical pActivity 4.66
- PIK3CD (phosphatidylinositol-4,5-bisphosphate 3-kinase catalytic subunit delta): biochemical pActivity 4.64
- PIK3CG (phosphatidylinositol-4,5-bisphosphate 3-kinase catalytic subunit gamma): biochemical pActivity 4.75
- PIK3R1 (phosphoinositide-3-kinase regulatory subunit 1): biochemical pActivity 5.38
- RICTOR (RPTOR independent companion of MTOR complex 2): cellular pActivity 6.72
- RPTOR (regulatory associated protein of MTOR complex 1): cellular pActivity 7.07
